# hsa-miR-92a-3p

Organism: Homo sapiens
Source: Harmonizome dataset MiRTarBase microRNA Targets
Set type: microRNA
Association: target gene-microRNA associations from low-throughput or high-throughput microRNA targeting studies
Measurement: association by data aggregation

Genes (949):
AAGAB, AARS2, ABCA3, ABHD15, ABHD2, ABL2, ACACA, ACADS, ACAT2, ACLY, ACTB, ACTR1A, ADAMTS1, ADRM1, AFDN, AGO1, AGO4, AGPAT5, AHCYL1, AHCYL2, AIDA, AK2, ALDH9A1, ALKBH4, ALKBH5,
ALMS1, AMMECR1, AMOTL1, ANKH, ANKLE2, ANKS1A, ANXA11, AP2B1, AP3D1, APOBEC3C, APOLD1, ARCN1, ARF1, ARHGDIA, ARHGEF25, ARID1A, ARID1B, ARID4B, ARL2, ARPC2, ARPP19, ARRB1, ASAH1, ASS1, ATAD3A,
ATG16L1, ATM, ATP11A, ATP13A1, ATP1A1, ATP5F1A, ATP5F1B, ATP5PF, ATXN1, ATXN2L, ATXN7, AUP1, AURKB, AXIN1, B4GALT2, BAG6, BAHCC1, BAK1, BBX, BCL9, BCL9L, BCS1L, BFAR, BID, BLMH,
BLTP2, BMPR2, BRCC3, BRD2, BRF1, BSG, BTAF1, BTBD7, BTF3, BTRC, C12orf57, C1orf174, CA5B, CACFD1, CACUL1, CAD, CAMKV, CAMTA2, CAPRIN1, CARM1, CARS1, CBFA2T2, CBFB, CBR1, CBS,
CBX2, CBX5, CBX6, CC2D2A, CCAR1, CCDC181, CCDC57, CCDC6, CCDC86, CCNB1, CCND1, CCNE1, CCNI, CCNQ, CCSAP, CCT7, CD276, CD2AP, CD2BP2, CD59, CDC20, CDC25A, CDC37, CDC42SE1, CDK1,
CDK11A, CDK9, CDKN3, CDV3, CELSR1, CEP85, CEP97, CERS1, CES2, CHAF1A, CHCHD10, CHCHD2, CHCHD5, CHEK1, CHN1, CHST9, CHTOP, CISD1, CIT, CKB, CKMT1B, CLDND1, CLIC1, CLNS1A, CLSPN,
CLTC, CMTM6, CNOT1, COA7, COL18A1, COL4A1, COL4A2, COPG1, COPS6, CORO7, COX18, COX4I1, CPEB2, CPLANE1, CPSF6, CRBN, CREB3L2, CRTC2, CRTC3, CSDE1, CSPG5, CSTF2T, CTC1, CTLA4, CTNNBL1,
CTSB, CTTN, CUL5, CUX1, CXCL16, CYB5R3, CYBRD1, CYP4V2, CYP7A1, DAZAP1, DCAF12, DCAF16, DCP2, DCTD, DDAH1, DDRGK1, DDX17, DDX23, DDX39A, DDX5, DDX56, DDX6, DEDD2, DENND4B, DENND5A,
DENND6A, DHCR24, DHRS3, DHRS7B, DHTKD1, DHX16, DHX30, DHX8, DIAPH1, DIDO1, DIPK1B, DLX6, DMXL1, DNAJA3, DNAJB12, DNAJC21, DNM2, DNPH1, DOP1B, DOT1L, DTL, DTWD2, DUSP11, DYNC1H1, DYNLL1,
DYRK1A, E4F1, EARS2, EBP, EDC4, EEF1A1, EEF2, EFNA5, EFNB1, EFTUD2, EGLN2, EHBP1, EIF2AK1, EIF2B2, EIF2S3, EIF3B, EIF3C, EIF3G, EIF3I, EIF3K, EIF4B, EIF4G2, EIF6, ELAC2, ELF4,
ELOB, ELOF1, ELOVL6, ELP1, EMD, ENO1, ENOPH1, ENTREP3, EP300, EPB41L3, EPHA4, EPHA7, EPHB2, ERAP1, ERGIC1, ERGIC2, ERH, ESD, ESR2, ETFA, ETV6, EXOSC6, EZR, F8A3, FAF1,
FAM135A, FAM168B, FAM20C, FAM3A, FASN, FAU, FBXL19, FBXO45, FCSK, FGF2, FHIP2B, FHOD1, FKBP1A, FKBP4, FKBP8, FKBPL, FLNA, FLNB, FLYWCH1, FNDC3B, FNIP1, FRAT2, FTSJ1, FYCO1, G3BP2,
GABARAPL2, GABPA, GAK, GANAB, GAPDH, GARNL3, GATA3, GATAD2A, GBP4, GCHFR, GDPD5, GEMIN6, GGA2, GHITM, GLO1, GLOD4, GNG7, GNPNAT1, GOLGA3, GOLIM4, GOLM1, GOT2, GPHRA, GPX3, GSK3B,
GSTP1, GTF3C1, GTF3C2, H1-10, H1-4, H2AC12, H2AC17, H2AC18, H2AC4, H2AC6, H2AC8, H3C4, H4C3, HACD4, HADHA, HAUS1, HBB, HCFC1, HDAC1, HDGF, HEATR1, HEATR6, HELQ, HERC1, HES1,
HGH1, HIP1R, HIPK1, HIPK3, HLA-E, HMGB1, HMGCR, HMGCS1, HMGXB3, HNRNPA2B1, HNRNPF, HNRNPLL, HNRNPM, HOGA1, HOXA5, HS3ST3A1, HSD17B10, HSP90AB1, HSP90B1, HSPA1B, HSPA8, HSPBP1, HSPH1, IARS2, IER3IP1,
IFT172, IFT54, IGF1R, IGSF1, IK, IL17RA, ILF2, INSIG1, IPO4, IPO5, IPO7, IQGAP1, IRAK1, IRF2BPL, IRGQ, ISM2, ITGA5, ITPR3, JAG2, JMJD6, KANK2, KANSL2, KANSL3, KAT2A, KAT2B,
KCNC1, KCTD5, KCTD7, KDELR1, KDM3B, KDM6B, KDSR, KHDRBS1, KHNYN, KHSRP, KIAA1549, KIAA1671, KIF18B, KIF1A, KIF20A, KIF2C, KIFC1, KLC2, KLF2, KLHL11, KLHL15, KLHL3, KLHL36, KMT2D, KPNA2,
KPNA3, KPNA6, KPNB1, KPTN, LAMC1, LARP1, LARS1, LDLR, LDLRAP1, LIMD1, LINC02693, LMBR1L, LMNB2, LPIN1, LRIG1, LRP6, LRRC27, LRRC37A2, LSM7, LTBP1, LXN, LY6G5B, MACF1, MAFG, MAML1,
MAP1B, MAP3K4, MAP3K6, MAP4, MAPK1IP1L, MAPK9, MAPRE1, MARS1, MAU2, MAVS, MBNL1, MCCD1, MCM3, MCM7, MCOLN2, MDM2, MDN1, ME2, MECP2, MED16, MEF2C, MEN1, METTL16, METTL2A, METTL2B,
MFN2, MFSD1, MIGA2, MINK1, MIR1915HG, MKI67, MKNK2, MKRN2, MLF2, MLX, MPG, MRGBP, MRPL2, MRPL3, MRPL32, MRPL9, MSL3, MT-CO1, MTFP1, MTHFSD, MTMR14, MYBBP1A, MYBL2, MYEF2, MYH2,
MYH9, MYL6, MYLIP, MYO19, MYO1C, MYO1D, MYO5C, MYO6, NAA25, NAB1, NACC2, NADK, NAPRT, NBR1, NCAPH, NCDN, NDRG3, NDST1, NDUFA5, NDUFA7, NDUFB10, NDUFV3, NEK2, NEK6, NFE2L1,
NFIB, NFKB1, NHSL1, NIBAN2, NIPSNAP2, NKAPD1, NKX3-1, NLE1, NMD3, NOC2L, NOTCH2, NPC2, NPLOC4, NPM1, NRXN3, NSD2, NSFL1C, NSMAF, NT5DC3, NTHL1, NTPCR, NUCB1, NUCLEOLIN, NUDCD3, NUP155,
NUP205, NUP210, NXN, OAZ1, OCIAD2, OGFR, OGT, OPTN, ORC5, ORC6, OSBPL2, OSBPL8, OTUD6A, P4HB, PA2G4, PABPN1, PANK2, PARK7, PBX2, PCBP2, PCGF5, PCMTD1, PCNX4, PDAP1, PDCD6IP,
PDE4DIP, PDIA4, PDIK1L, PDLIM1, PDS5B, PDXK, PEBP1, PFDN2, PFDN6, PFKM, PFN1, PHACTR4, PHF12, PHF13, PIGS, PIP4P1, PITPNA, PITRM1, PITX1, PKDCC, PKM, PKN1, PLA2G4F, PLCG1, PLCXD2,
PLEKHB1, PLEKHH3, POGZ, POLE, POLI, POLR1F, POLR1G, POLR2I, POLR2L, POLR3A, POLRMT, POMGNT1, PON2, POP4, POR, POTEG, PPAN, PPARD, PPIB, PPIL1, PPP1CC, PPP1R3G, PPP2R1A, PPP2R2A, PPP4C,
PPP6C, PPP6R2, PRC1, PRELID1, PRKCA, PRPF8, PRR12, PRR14L, PRRC2B, PSMA4, PSMA7, PSMB1, PSMB6, PSMC3, PSMD11, PSMD2, PSMD3, PSMF1, PSMG3, PTBP1, PTGFRN, PTK7, PTP4A2, PTPN13, PTS,
PURB, PWP2, PXN, PYGL, QNG1, QSOX2, QTRT1, R3HDM4, RAB11A, RAB36, RAB8A, RABGAP1, RABGGTB, RAD23B, RANBP2, RANGAP1, RARS1, RASA1, RASA3, RASAL2, RAVER1, RBBP7, RBM10, RBM27, RBSN,
RBX1, RCAN1, RCC1, RCC2, RCN3, RECQL, RELCH, RFFL, RHEB, RHOT2, RIC8A, RIOK1, RIOX2, RNF121, RNF123, RNF128, RNF2, RNF40, RNH1, RNPS1, RORA, RPA2, RPAIN, RPL11, RPL13A,
RPL15, RPL18A, RPL22, RPL24, RPL27, RPL3, RPL39, RPL7A, RPL8, RPLP1, RPS10, RPS14, RPS15, RPS15A, RPS23, RPS24, RPS25, RPS28, RPS3A, RPS5, RPS8, RRBP1, RRM1, RRP9, RSPRY1,
RTCB, RTL10, RUVBL2, RXRB, SACK1G, SACM1L, SAFB, SAP30, SAP30BP, SARAF, SARS2, SART3, SCAF8, SCARB1, SCARB2, SCD, SCD5, SCLY, SCML2, SCYL2, SEC14L1, SEC24A, SELENBP1, SERINC1, SERTAD3,
SETD1B, SETDB1, SF3A3, SF3B3, SHC3, SHISA5, SHMT2, SHOC2, SHPRH, SIN3A, SIN3B, SIPA1L1, SKI, SKIC3, SLAIN1, SLC12A4, SLC20A1, SLC25A3, SLC25A33, SLC25A38, SLC25A44, SLC2A6, SLC3A2, SLC4A2, SLC6A8,
SLC7A1, SMAD4, SMAD7, SMAP2, SMARCD2, SMC1A, SMC3, SNF8, SNRNP70, SNRPE, SNU13, SNX9, SPEN, SPTLC1, SREBF2, SREK1IP1, SRF, SRPRA, SRPRB, SRRT, SRSF5, SSX2IP, STAG1, STARD7, STAT3,
STEAP3, STEEP1, STK25, STK4, STMN3, STX3, SUCLG1, SUCLG2, SUGP1, SUPT5H, SURF4, SURF6, SV2A, SYNJ1, SYNPR, TALDO1, TANC2, TAOK2, TAX1BP3, TBC1D9B, TBCEL, TBL1X, TCHP, TCOF1, TECPR2,
TERF2, TESK1, TET2, TEX10, TFAM, TFG, TFPI, TGFA, TGFBR2, TGFBRAP1, THBS1, THUMPD1, TIMCC, TKT, TLE3, TLN1, TLR10, TMA16, TMCC3, TMED9, TMEM160, TMEM161A, TMEM184B, TMF1, TMUB1,
TNFRSF10B, TNPO1, TNRC18, TOM1L1, TONSL, TP63, TPD52L3, TPM3, TPRN, TPT1, TRAF4, TRAP1, TRAPPC11, TRAPPC13, TRAPPC2, TRIM28, TRIP12, TRMT61A, TSPAN18, TSR1, TTC32, TTC5, TTC7B, TTL, TTLL7,
TUBA1C, TUBB, TUBB2B, TUBB3, TUBB4B, TUBGCP2, TUFM, TUSC2, TUT1, TXLNA, TYMP, U2AF2, UBAC2, UBAP2L, UBE2H, UBE2R2, UBE4B, UBR1, UCHL1, UFSP2, UGDH, UNC13B, UPF2, URB2, USP10,
USP13, USP31, USP9X, VANGL2, VARS1, VBP1, VCPIP1, WASL, WDR1, WDR18, WDR19, WDR26, WDR37, WDR6, WDR83OS, WEE1, WIPF2, WNT5A, XPO1, XPOT, XTBD1, XYLT2, YBX3, YIF1B, YIPF5,
YWHAQ, ZBTB22, ZC3H18, ZC3HAV1, ZCCHC2, ZFHX4, ZFYVE16, ZFYVE26, ZMYND8, ZNF174, ZNF276, ZNF282, ZNF420, ZNF503, ZNF507, ZNF551, ZNF622, ZNF629, ZNF687, ZNF703, ZNF776, ZNF785, ZNF84, ZWINT

Link: http://mirtarbase.mbc.nctu.edu.tw/php/detail.php?mirtid=MIRT006372
